KMRC2
Homo sapiens, Harmonizome dataset DepMap CRISPR Gene Dependency

cell line derived from kidney (Cancer Cell Line Encyclopedia)

Link: https://depmap.org/portal/cell_line/ACH-000709
Set type: cell line
Association: gene-cell line associations by sensitivity of cell line to gene knockdown
Measurement: relative cell proliferation

Genes (532):
SCARA5, PYCR2, ACO1, MMP26, CHST14, DMP1, PIGZ, ENTPD3, CNGA4, ETV3L, FZD10, MBD5, ZNF8, SIRT3, DCSTAMP, BSDC1, NAV2, MAMSTR, NUDT2, ITGAL, THPO, CHST15, KLF11, C3, ZKSCAN8,
ASIC5, DNAJC27, ELK4, BACH1, DENND11, OR2M4, DENND6B, CRYBB3, SH3RF1, GC, BRSK2, PRND, ECEL1, A4GALT, MAVS, DISP3, FHIP1A, KRT15, SAGE1, SPANXN3, SCGB3A2, FOXJ1, CSRP2, ARHGEF12, SYT1,
SHISA3, PURG, NPAP1, PKN1, PRNP, TRIB1, GNB2, OR6X1, GUCA1B, ZNF331, KLK8, FOXI2, ESAM, TM4SF19, RANBP17, ZNF615, CLU, SYT5, RNASE4, LRAT, ATRNL1, IMPA2, CD300LD, SYBU, MAGED1,
ZNF577, OR13A1, SPATA6, MIA3, PAK4, TMEM268, KNDC1, DOCK7, CYTH4, FRAT1, TRMT44, FARP1, PKNOX1, CEP19, MMD, GREB1, PRKCI, CRYBB2, CADM3, FUNDC1, FAM171A1, NCR1, GPR174, HOXB2, CPEB2,
ARHGEF1, ZNF621, LRCH1, ABCA7, PASK, MAS1, FREY1, F2R, UNKL, CYP2C9, TPCN1, OR13C8, GOLT1A, BAAT, SYT9, ACSM2B, PADI1, PAX8, SEMA3D, IFNA17, NAALADL2, PRM2, FGR, EGR1, NCR3,
TP53BP2, IL17RB, SLC2A7, PI4K2B, ADCYAP1R1, C20orf141, SPTLC2, KRT6A, ACOT12, GPR31, APOBEC3A, THTPA, PABPC3, DNAAF1, SHH, FABP6, FIBCD1, NUPR1, C1orf210, ZNF354B, DNASE1L2, ABCC8, NRN1, SHISA9, LRIT3,
MGMT, FUOM, TSPAN32, ZNF611, HIBCH, GPX3, ADAM21, LRRC27, OR51A4, ZNF205, NXPH1, BCL10, FBXO15, KIAA1549, OR51Q1, EVPLL, LPCAT2, LRRC42, APOL6, GPRC5D, PLCH1, SLC38A7, TRIM43, LGMN, MEGF10,
TENT5D, CCL2, PURA, RXFP2, NRM, ADGRA1, CIMIP2C, ILRUN, RNF122, MYL1, STON2, OR8D1, IFNA2, ZDHHC12, FRAT2, OR2B11, MEA1, TEKTL1, SLC7A6, SCT, PWWP3B, VPS33B, DBH, OR2V1, LOX,
CYP3A4, FOXL2NB, UPP2, TTC3, AASS, ITGAE, SLC16A2, HOXD4, MATN3, SAR1A, AGPAT4, LGALS3, FAM171A2, TEX22, MC3R, DLG5, TEX9, MGARP, CCL11, SLC35G3, ITPRIPL1, C5orf46, SLITRK6, PLCD1, ARHGAP18,
SYT3, TBC1D13, MAGT1, PGAM2, STEAP3, TBCCD1, KRTAP3-2, LPA, MCTP1, TAB3, JOSD2, HTR3E, DEDD, CNGB1, ACRV1, HDAC6, NUDT10, NLRC4, EEF1A2, KRT5, GZF1, SLC13A1, PAK2, UBL4A, RAB32,
HNF1B, VNN1, CCDC149, ITGA6, BTD, OR4D11, CAVIN2, CERT1, DIRAS2, ADAMTS13, FLRT3, CCL28, LURAP1, SOCS3, MSL3, SLC6A9, FEM1C, POLR3D, CFAP73, ZNF670, ACKR1, MIXL1, PARD3, GPR119, MAGED2,
USF1, ATG4C, ADO, SEMG2, GABRG3, ATP5MGL, HECTD3, FAM151A, CRABP1, EGFL7, RAPGEF2, KIF4B, FAM47E, IL6, GIT2, RAB5IF, TRAF1, S100A13, LPAR1, GLO1, SEMA4B, RTP5, GNPTAB, GDAP2, OR4L1,
XKR6, ASNS, ASB2, CD8A, TXNIP, SMPD1, DPEP2, GBP2, SERPINA9, H2BC7, NLRX1, LAD1, COL9A3, LCK, PPM1N, ZNF865, CCDC167, SLIT2, MYOT, ZBTB26, BIK, FOXP1, COL4A5, USP49, FGF23,
RBKS, IGFL2, SIRT6, BPIFA3, ANKRD42, OR2T27, TLR1, IFNA7, LRFN3, KCND3, CD300A, TRIM35, LINGO2, LY6D, SPAG17, OR4E2, CALCB, RNF2, ALPI, RSPO2, PARD6A, ZNF648, PCDHGA7, ATG4A, AKAP11,
SORD, THAP4, KRT75, PIEZO1, ZNF507, CPNE4, SCN5A, DGUOK, HDHD3, MNMIP1, SERPINB2, CNTNAP1, ADCY6, TMEM67, ZFR2, CARD10, GPR15LG, POTEE, SLC30A7, PRDM2, FLNA, ERI3, KLRC3, TFF1, DET1,
SACK1B, DYNAP, SEMA4D, WNT6, PCDHA11, POTEH, PRPS1, LNX1, TMX4, DNAAF3, ZC3H12C, GDF6, ZNF639, SORBS1, KIT, SLC45A2, P2RY4, TBX6, DEFB132, LRRC26, NEXN, ZC2HC1B, FAM110D, BEND2, KCNJ16,
PPIAL4G, MYLK4, ALPG, EGLN2, TMSB4X, GALNT7, TXLNG, DND1, BTN1A1, TULP4, ARHGAP11A, ELAVL4, SERPINB13, BOLA3, UPP1, HEBP1, C1QTNF7, SCAND1, LYSMD4, CPNE6, TMEM132B, P2RX5, FDFT1, RBM3, FLAD1,
GLMP, ZNF547, KIAA1755, TMEM156, NGEF, PIR, INPP1, LRFN1, PI4KB, TMEM176A, PRR30, TBC1D5, S100A3, NFAT5, DCX, CRLF3, APOE, IFNL3, DCHS1, ENDOG, CPLX2, EPAS1, FAM149B1, LCN10, SBNO2,
ASAP3, MEIS3, ARSD, C19orf25, CRAT, FAM13C, CYP27A1, INPP5B, TSACC, ADGRE3, ABITRAM, PLCB1, PLPPR4, CFI, SLC5A7, OR10A5, UCP1, CD200, DEFA6, PARD6B, FMO1, NEU3, PPDPF, CHST13, TRIP10,
CDKN1B, SREBF2, PMCH, TGM1, TRIM50, CTRL, RBM18, OR8H1, PLEKHG1, ATXN2L, SULT1A1, ELMO2, PTPRE, PKN2, GNB1, CASP7, LY75, SULT4A1, CP, HOXB4, GTF2I, DEFB118, PXN, ART3, SH3BP2,
KRT37, SPN, S100A9, SPANXN5, ZNF530, RIMKLB, PSD2, DUSP5, CATSPER3, PHGDH, SPATA12, PCSK4, SLC25A23, BOC, OR52N4, BNIP3, SERTAD3, PRSS53, CCDC120, GNRH2, GGT6, SCRN2, FOXN2, HTR3A, DPEP1,
OR52I1, SLC25A18, SPINK14, SLC20A2, GPR52, NBEAL1, ZCCHC18
